THAP6 (THAP domain containing 6)
Homo sapiens, ChEA3, ARCHS4 co-expression library

Content: the 300 genes whose expression follows the factor's most closely across public RNA-seq samples

Co-expressed genes (300):
CA5A, FAM221A, U2AF2, ZNF713, ZBTB8B, TCF23, CCDC30, ATXN7L3, ZBTB8A, HCAR1, ZNF793, GANAB, ZNF891, NPFFR1, ZNF774, NACC1, TSLIG3C, MCF2L2, AP4S1, TRAF7, KIR3DX1, ZNF835, UPF1, OLA1P3, GNB1,
BAG6, PRPF19, HDGF, PRKCSH, PRRC2A, NXNL2, MOGAT3, ZNF716, OR7D2, TRIM73, MORN3, PKD1L2, USP5, NELFB, TAOK2, HNRNPL, PGBD4, PCBD2, SMG5, PCDHA4, MINK1, MPV17L, IZUMO2, SZRD1, EIF4G1,
NFE2L1, CCDC122, TRIM28, ADGRD2, LHFPL5, ZNF556, NUGGC, APH1A, PTPA, TLCD2, PPP5D1P, MOGS, ZNF665, GTF2IRD2, ARF3, CATSPERG, SPATA6L, ZNF506, USHBP1, C5AR2, TMEM266, CENPB, INPPL1, SDF4, BLTP2,
AKT1, NOP9, LRRC59, FLII, NUCB1, HNRNPUL1, EEF2, RAB35, PPP1R9B, GABPB2, INTS1, ZNF829, BCAS4, KCTD19, ASPA, CA5B, ZNF674, ISY1-RAB43, ZNF383, STPG1, MRPS17P1, HTN1, PCDHB1, TOGARAM2, WTIP,
ATP1A4, KDM5C, PBX2, NMNAT1, XPNPEP3, RPS6KA5, CHMP4B, CFAP69, GALR1, CFAP92, ZNF382, YKT6, P4HB, CAPNS1, SNRNP70, TMEM105, PDZD7, FAM168B, FAM227A, ACBD7, TMEM212, FOXL2NB, CIC, DNAJC5, SREBF2,
TMEM259, KIF6, TRIM72, CDC42BPB, GNB2, ERF, MGAT4B, HNRNPUL2-BSCL2, ZNF785, TMEM213, SBF1, ACOT11, PPP6R1, P2RX5-TAX1BP3, ZNF99, ZNF70, SMIM31, SCAF1, ABL1, PDCD6IPP2, GTF2IP7, LMNB2, FBXL19, AMD1P4, CLUH,
TMEM116, LRRC57, LRRC74B, HDLBP, TCEANC2, PDE4C, HELB, PCDHGA6, CFAP221, ZC3H7B, RAD23B, ZNF850, ZNF431, TMEM68, VARS1, CEP43, ZNF26, F2RL3, EIF4H, TMEM192, RILPL1, ASB3, SART1, ZNF554, POU5F2,
RNFT2, DVL1, RAB1B, SLC26A8, MAZ, NEURL4, ZBTB25, CCDC169, ZNF557, PTGES3L, DAZAP1, LASP1, SLC35E3, MYH9, ZNF598, GEMIN6, ZNF8, GCN1, YBX1, PKM, SEPTIN9, ANAPC2, SH3BP5L, SLC25A45, CARM1,
ABCA9, UBTF, ZNF587, ARHGDIA, TSPAN10, KCNG4, RAB5C, SEC61A1, CSNK1G2, WDR1, SPRYD4, MLLT1, RBM22P2, HYKK, HIRA, FBXO48, DMAC2L, DAPK2, PNPLA6, SCRIB, GRINA, RHBG, PCDHGA8, EFCAB6, ZNF490,
CCAR2, CNR2, ZBTB3, ZNF969P, PSPN, DGCR2, PES1, LCLAT1, SLC36A2, PSMD3, XKR9, HINFP, SND1, BTBD2, ANKRD52, LRRC36, TCAF2, RAB33B, SLC39A7, OPRD1, EIF4E, HNRNPUL2, SFXN2, AGO3, CLN5,
GLYR1, PAAF1, ZNF568, GTF3C1, HERC2P8, PTGR2, POLN, TKT, LAMP1, BSG, SSRP1, SLC4A2, MTO1, DAND5, MEIOC, TRAPPC2, PLCB3, ZNF562, SKI, HERC2P5, OPA3, ATP1A1, HNRNPA1P54, PDE11A, PCNX3,
PLXNB2, NMTRS-TGA3-1, IGHD1-1, IGHD1-14, IGHD1-20, IGHD1-26, IGHD1-7, IGHD1OR15-1A, IGHD1OR15-1B, IGHD2-21, IGHD4-11, IGHD4-17, IGHD4-23, IGHD4-4, IGHD4OR15-4A, IGHD4OR15-4B, IGHD5-12, IGHD5-18, IGHD5-24, IGHD5-5, IGHD5OR15-5A, IGHD5OR15-5B, IGHD6-13, IGHD6-19, IGHD6-25
